# AP-3 adaptor complex binding

Organism: Rattus norvegicus
Source: Gene Ontology annotations
Aspect: molecular function
Evidence codes: IEA electronic annotation; ISO sequence orthology; ISS sequence or structural similarity

Binding to an AP-3 adaptor complex. The AP-3 adaptor complex is a heterotetrameric AP-type membrane coat adaptor complex that consists of beta3, delta, mu3 and sigma3 subunits and is found associated with endosomal membranes. In at least humans, the AP-3 complex can be heterogeneric due to the existence of multiple subunit isoforms encoded by different genes (beta3A and beta3B, mu3A and mu3B, and sigma3A and sigma3B).

Genes annotated directly (4):
- Haus8l2 (HAUS augmin-like complex, subunit 8 like 2): enables, IEA
- ENSRNOG00000062839: enables, IEA
- Pi4k2a (phosphatidylinositol 4-kinase type 2 alpha): enables, ISS; ISO
- Bloc1s6 (biogenesis of lysosomal organelles complex 1 subunit 6): enables, IEA

Genes annotated directly: enables, IEA; ISO (12):
- Ap3s1 (adaptor related protein complex 3 subunit sigma 1)
- Hsp90aa1 (heat shock protein 90 alpha family class A member 1)
- Rab38 (RAB38, member RAS oncogene family)
- Ap3b1 (adaptor related protein complex 3 subunit beta 1)
- Aanat (aralkylamine N-acetyltransferase)
- Ap3m2 (adaptor related protein complex 3 subunit mu 2)
- Bloc1s4 (biogenesis of lysosomal organelles complex 1 subunit 4)
- Hspa8 (heat shock protein family A (Hsp70) member 8)
- Ap3s2 (adaptor related protein complex 3 subunit sigma 2)
- Hsp90b1 (heat shock protein 90 beta family member 1)
- Ap3d1 (adaptor related protein complex 3 subunit delta 1)
- Ap3b2 (adaptor related protein complex 3 subunit beta 2)

Genes annotated directly: enables, ISO (12):
Ap3m1, Sytl4, Hps6, Clhc1, Clta, Dtnbp1, Slc6a16, Septin7, Bloc1s5, Anxa2, Slc30a3, Bloc1s3

Identifier: GO:0035651
Parent terms: is a protein-containing complex binding
